# Methylation

Organism: Homo sapiens
Source: Enrichr library BioPlanet 2019
Set type: genes taking part in a curated pathway
Resource: https://tripod.nih.gov/bioplanet/

Genes (11):
CYP1A2, HNMT, MAT2A, TPMT, PNMT, MTR, MAT1A, MAT2B, AHCY, NNMT, COMT
